# 3'-5' RNA helicase activity

Organism: Xenopus laevis
Source: Gene Ontology annotations
Aspect: molecular function
Evidence codes: IEA electronic annotation; ISS sequence or structural similarity

Unwinding of an RNA helix in the 3' to 5' direction, driven by ATP hydrolysis.

Genes annotated directly (2):
- ythdc2.L (YTH N6-methyladenosine RNA binding protein C2 L homeolog): enables, IEA
- dhx9.L (DEAH-box helicase 9 L homeolog): enables, ISS

Identifier: GO:0034458
Synonyms: 3' to 5' RNA helicase activity; ATP-dependent 3' to 5' RNA helicase activity; ATP-dependent 3'-5' RNA helicase activity
Parent terms: is a RNA helicase activity
